GO term: U1 snRNP
Species: Canis lupus familiaris
Database: Gene Ontology annotations
Description: A ribonucleoprotein complex that contains small nuclear RNA U1, a heptameric ring of Sm proteins, as well as several proteins that are unique to the U1 snRNP, most of which remain associated with the U1 snRNA both while the U1 snRNP is free or assembled into a series of spliceosomal complexes.
Identifier: GO:0005685
Synonyms: snRNP U1
Parent terms: is a spliceosomal snRNP complex
Aspect: cellular component
Evidence codes: IBA biological aspect of ancestor; IEA electronic annotation; ISS sequence or structural similarity

Genes annotated directly (1):
- SNRPC (small nuclear ribonucleoprotein polypeptide C): part of, IEA; IBA; ISS

Genes annotated directly: part of, IEA (9):
- A0A8I3P4C0
- LOC100684393 (small nuclear ribonucleoprotein-associated proteins B and B')
- LOC119864316 (U1 spliceosomal RNA)
- LUC7L (LUC7 like)
- LUC7L2 (LUC7-like 2 (S. cerevisiae))
- LUC7L3 (LUC7 like 3 pre-mRNA splicing factor)
- PRPF40A (pre-mRNA processing factor 40 homolog A)
- SNRPF (small nuclear ribonucleoprotein polypeptide F)
- SNRPG (small nuclear ribonucleoprotein polypeptide G)

Genes annotated directly: part of, IBA; IEA (15):
- SNRPB (small nuclear ribonucleoprotein polypeptides B and B1)
- SNRPE (small nuclear ribonucleoprotein polypeptide E)
- A0A8I3P431
- A0A8I3S472
- A0A8I3MN89
- SNRPA (small nuclear ribonucleoprotein polypeptide A)
- SNRNP70 (small nuclear ribonucleoprotein U1 subunit 70)
- A0A8I3P279
- A0A8I3Q5I9
- PRPF39 (pre-mRNA processing factor 39)
- A0A8I3NQJ9
- PRPF40B (pre-mRNA processing factor 40 homolog B)
- LOC111098242 (small nuclear ribonucleoprotein G-like)
- A0A8I3N3I9
- A0A8I3N8H4

Genes annotated directly: part of, IBA (5):
- SNRPD2 (small nuclear ribonucleoprotein D2 polypeptide)
- LOC119879793 (U2 small nuclear ribonucleoprotein B''-like)
- A0A8I3NPH2
- A0A8I3NQD5
- LOC119876667 (U2 small nuclear ribonucleoprotein B'')

Complexes and other annotated entities (3):
- familiaris (dog) lncRNA (ENSCAFG00030007386.1): part of, IEA
- familiaris (dog) lncRNA (ENSCAFG00000058456.1): part of, IEA
- familiaris (dog) lncRNA (ENSCAFG00030007234.1): part of, IEA
